Gene list: Cholestasis
Species: Homo sapiens
Database: Harmonizome dataset DisGeNET Gene-Disease Associations
Link: https://www.disgenet.org/browser/0/1/0/C0742395
Set type: disease
Association: gene-disease associations curated from genetic association studies
Measurement: genetic association by data aggregation from genome-wide association and other genetic association studies

Genes (506):
ACE, SETD7, ATP11C, GSTM1, PIK3CB, GUCY2D, CCBE1, SLC23A2, ADH1A, PRKCA, BLVRA, PPARA, SLC22A1, NLRP3, OTC, SST, SLC10A1, GPT, SCN7A, UBA5, NOTCH1, NXF1, ALDH1A1, CCL27, GFM1,
PDYN, PDGFRB, IMMT, COL1A1, S100A12, ANKS6, TLR4, HAO2, MME, PON1, CDKN2B, LAMP2, ABO, BRCA1, CYP2B6, KIAA0586, PHKG2, PALLD, HNF1B, NR3C1, NAT10, FETUB, ACTA2, SCYL1, ADRA1A,
RDX, COL6A1, FOXA2, E2F1, UGT1A4, ACKR3, PRKAA2, CLTA, NBAS, SLCO1A2, CYP7A1, DEFB1, ICAM1, BCS1L, ENG, IL1B, STK11, NLN, AVP, PLEC, GABPA, NEK8, MPV17, FBL, AKR1D1,
UGT1A8, GPR42, DNAJB9, SOST, HEY2, CX3CR1, UGT1A1, CDKN2C, RIPK1, ASRGL1, HADHA, ADIPOQ, MUC6, ID4, OPN4, GOLM1, CASP8, TLR2, BCAT1, PIK3CD, EPAS1, OXTR, COG6, CXCL2, FGA,
RRAS, HLA-C, PCTP, ABCG2, NPY, ITGAM, HNF4A, CAT, NR1I2, KRAS, SSTR4, HRAS, CASR, HJV, CLDN1, ADAMTS13, AKT1, RASSF1, ACTG2, FLNB, ITPR3, CD59, KLHL1, HAMP, ANGPTL8,
FAH, TAC1, ALPP, TIMELESS, CYP2D6, PRDX6, VCAM1, BCL2, FGF21, IGF1R, PDLIM3, CXCR3, SIT1, SLC22A3, SORL1, CRH, WDR11, NFE2L2, PIK3CG, MAPK1, CTHRC1, SLCO1B3, UTP4, CRHR1, CASP1,
TRIM13, SLC16A2, MAPK14, PYGM, NR1H4, FH, USP53, KEAP1, AMFR, MUC5AC, C1QTNF1, JUN, HSPB2, DEFB4B, GGTLC1, CCL7, MMP2, IL1A, ALDH8A1, ARHGEF5, ABCG5, IL17A, CYGB, CYP8B1, MYD88,
SLC10A2, ARG1, EPHB2, KLF5, HOGA1, TJP1, ABCB6, ALB, MAFG, HSPB3, VIL1, MAX, ERP29, SAA1, ABCD1, CALCA, SORT1, AQP2, ADRA2B, MAPK3, ATP8A1, HLA-DRB1, SULT2B1, CELA3B, LIPA,
SOD1, SLC17A5, HNF1A, IGF1, ALDH1L1, CXCR6, SLPI, KIFC3, CYP27A1, NR0B2, SUMO1, F3, CDKN1B, CYP3A4, JAG1, DEFB4A, CCR2, GTPBP2, GJB2, SPG7, POU2F3, WDR35, HAVCR2, HMGB1, CYP17A1,
HADHB, CXCR2, NGF, OPN1MW, APOE, MUC5B, SERPINE1, AGT, F2RL3, GSTA1, TMED10, ABCG8, NPHP3, OGA, PTGES3, ID1, EDN1, XDH, NOX4, INSR, HFE, MAPK8, APOC3, FBN2, GGTLC3,
TAPBP, PPARGC1A, NAGLU, TNFSF10, IL31, PCSK1, SOX9, SIRT1, CYP26A1, CTNNB1, PAPPA, CHIT1, PDGFB, EZR, RBM45, MMP9, SNAI1, ABCB11, IFT172, SULT1E1, NFXL1, ADH5, KLB, ABCA1, IL6,
LINC02210-CRHR1, IKBKG, ASPG, KRT19, AFP, SRP72, PUM1, NR1H2, LPAR2, CXADR, CLU, ONECUT1, HSD3B7, NOS2, CDC50A, HLA-DPB1, CFHR5, ERLEC1, ESR1, RBPJ, PIK3CA, CD34, HSD17B4, HLA-B, SULT2A1,
HPRT1, NQO1, DCDC2, WIPI1, AMACR, ARR3, SLC12A9, LOC102724197, TNF, BCAP31, S100A1, SLC22A2, CTLA4, SLC51A, B2M, ABCC3, TRPC5, KRT7, FARSB, ALDH1B1, BTG3, ADK, TMED7, UGT1A6, PAN2,
PKHD1, COL3A1, ANO1, ATP8B1, TP53, CHI3L1, CD44, NPC1, SMAD4, AQP1, UGT1A10, VPS33B, MAP3K7, PTN, AP1S1, UGT2B4, LGALS1, PLA2G1B, DGUOK, CDKN2A, PTGDS, FGF19, PLA2G2A, LOXL2, SERPINA1,
PHKA2, GNMT, TPT1, CYP2C19, KMT2C, CD14, RARA, AANAT, FOS, ABCB1, PPARG, SLC4A2, NOTCH3, YWHAZ, OPRM1, UNC45A, CDKN1A, MPO, SLCO1B1, SYCE1L, PRKCB, PRKAR1A, EDNRA, GJB1, CLOCK,
S1PR2, TGFB1, DLAT, ANPEP, PCSK9, PGCKA1, UCN, TIMD4, GABRA2, TIMP2, REEP5, MAT1A, SLC10A7, BEX4, GSTP1, SLCO3A1, RAB11A, TNNI3, CXCL8, VIPAS39, HBB, MAPK9, CYP7B1, MAF, PHB1,
ABCC2, PTBP1, NR1I3, ISYNA1, GNAS, EGR1, MBOAT1, CDK5R1, RFLNB, IL33, POU5F1, IFNG, SLC22A7, TMEM117, ABCB4, POMC, BCL3, LY96, CYP2C18, UGT1A7, MINDY4, CD68, DCN, GLIS3, NOS3,
NPL, HLA-A, IL18, SERPINA5, XPR1, BMAL1, MAPK13, SLC30A10, CLDN7, IL4, PRDX4, APOA1, GPBAR1, TFAM, PALB2, TJP2, KANK1, GGT1, F2R, NIBAN1, IFT140, CD207, DGAT2, SLC23A1, STAT1,
CD1A, HSPB1, POU2F1, CYP2C9, CFTR, LYZ, CYP3A5, MAOB, MMP7, BRS3, HAVCR1, VDR, ATRNL1, HACL1, RELA, AQP8, MYO5B, ABCC4, BRCA2, BAAT, UGT1A3, OPN1MW2, PEX1, PROM1, SEC14L2,
NR1H3, S100B, TIMP1, IL2, NOTCH2, FOXF1, G6PD, DNAJC12, SLC51B, SLC25A13, PTPRC, RHBDF2, CYP1A2, MEN1, LOC101060233, GPER1, PNPLA3, PRKAA1, PLA2G6, USO1, MUC2, HP, HMOX1, CCN2, ALG8,
PRRT2, HDAC3, HMGCS2, ACTB, CADPS2, DNAH8
